ING2 complex
Homo sapiens, Harmonizome dataset CORUM Protein Complexes

Link: http://mips.helmholtz-muenchen.de/genre/proj/corum/complexdetails.html?id=2851
Set type: protein complex
Association: protein-protein complex associations from curated complexes
Measurement: association by literature curation

Genes (12):
ARID4A, BRMS1, BRMS1L, HDAC1, HDAC2, ING2, RBBP4, RBBP7, SAP130, SAP30, SIN3A, SUDS3
